Organism: Mus musculus (genes given as human orthologs)
Source: Harmonizome dataset Allen Brain Atlas Adult Mouse Brain Tissue Gene Expression Profiles
Set type: tissue
Association: gene-tissue associations by differential expression of gene across tissues
Measurement: gene expression by in situ hybridization

High expression (482):
CD46, CPLANE2, PAQR3, UNC93A, SLC6A16, NKIRAS2, SMIM20, DYNLT2B, CBY2, ZNF24, SMARCA2, PIGT, SIT1, PUS7, ASB6, RARRES1, TFRC, RGSL1, USP51, TAS1R3, SZT2, SLC5A6, XKR9, ZNF511, LCN10,
PKD1L3, ARHGAP35, CYB561A3, SCARB1, RNF168, DCAF15, E4F1, HARS1, HMGCLL1, TAT, MSH2, PCDHB2, AQP9, P2RX3, TLR5, ATF4, GFUS, MIMS1, VPS41, RBIS, CRLF2, NOD2, PDLIM2, F11, FGF20,
AAAS, PYGO2, HOXC6, KARS1, NFE2L2, CCDC68, ZNF420, EIF4ENIF1, YWHAH, OR11A1, AANAT, DENR, IL15RA, HIKESHI, ING1, MPP1, CYP26B1, SDR16C5, CDKL4, BRAT1, SLC4A8, ZNF502, LSM1, PHKG1, LOC101928991,
CDKN2D, BCL7B, ADCY10, SLC22A15, ZNF707, LY75, TMEM230, ANO4, SLC2A6, INA, ZNF654, TBC1D5, COPS3, KLRG2, SRPRB, MRPL19, ADAMDEC1, AAMDC, METTL24, STPG3, RANBP17, ITGAX, SH2D4A, DDIT4, GPX5,
CHRNA10, DOP1B, KLHL24, CYBC1, RRP12, SLC11A2, IL17F, LIG1, DRC7, TRAPPC2L, TPRKB, ZNF559-ZNF177, PRKDC, ENTPD1, ST3GAL3, MYB, KLC2, TVP23A, GMFB, TMPRSS5, STXBP1, PIGZ, OLFM4, SH3TC1, TM2D1,
COQ3, NARS1, KDM5D, DOK4, TAAR9, IRF9, SIAH2, DENND2C, BRICD5, CAPN5, WDR81, VTA1, GPR157, ANGPTL6, CDCA4, WNT1, ARL6IP6, MOS, FAM168B, MTOR, SIGLEC9, SLC35A5, SNURF, ANGPTL2, ZMPSTE24,
ATIC, TRMT10A, NFX1, GLT1D1, CD22, TFAP2A, EIF5, NDUFB10, PAM16, CIDEC, IKBKG, MRPL51, GNE, EIF3D, RIN2, NAT10, IL21R, MFSD6, SLC12A8, NAA10, MYH13, CPN2, PIGX, ERAS, PINX1,
ATG14, RARA, ATP9B, GPER1, MC4R, SNAP91, UROS, BBS7, NT5DC1, CNDP2, HOXB5, KCNA7, OARD1, RSAD2, DPP9, TAF1B, FAM169A, PPM1K, WDR89, RAB32, MRPL39, TBX15, ARMCX5, LMLN, LOC100132146,
BBC3, MRPS6, KBTBD3, LVRN, MRAP2, RGS6, CAPN1, TMEM139, NR1D1, NRF1, JAG2, SLC5A1, PCSK7, E2F6, SEMA4A, NOD1, STAT2, ECSCR, WNT2B, CLINT1, FOXD2, MAT1A, ZNF519, CMAS, VARS2,
IL21, CLUH, FBXO27, RHOV, IL12RB1, RNF208, CAMKMT, MIDEAS, TIPRL, FOXI1, URB2, ARID3A, LEPROTL1, FAM217A, EIF3A, LSP1, DCUN1D4, TTC9, SERPINA3, OCIAD1, SETBP1, RAB7B, GPR108, OOSP2, TGM4,
ALDH1A2, LYSMD1, MRPL10, MMRN2, ARAP3, PLCD1, SFR1, GARIN2, TMT1A, EIF1B, RTP1, KRT73, MS4A6A, CDKN2AIP, CCDC185, LMX1A, RTN2, BCL2L12, CCDC102A, TAPBP, ASB11, LYNX1, MRPL20, FOLR2, PSMD7,
PFN2, CMTM2, TXLNG, PLK3, PCDHGB5, SNPH, RIGI, GDI2, REEP4, H3C8, HMGA1, IL23A, MYC, GUCY2D, OLIG3, ETV3, OSTC, KCNIP1, SYNRG, MARF1, CRPPA, KIF26B, WNT10B, MOAP1, TRIM2,
PBRM1, WASHC1, EMC6, ABHD12, PLK1, CISD3, PEX14, GJA3, EFCAB7, LIPT2, ST3GAL1, AMN, SLC60A2, DIPK1A, GALNT12, WFIKKN1, SLC15A5, ATP5IF1, AZIN2, NAALADL1, LCMT2, MAGEA11, SLC2A3, CA8, GSC,
ADAM9, RHOF, TUBB4A, PMS2, HAO1, FKTN, C3, FLVCR2, SMIM23, SEC14L4, ING5, LDLRAP1, TYMS, TSC22D4, ZBTB1, EIF4B, RPL35A, SYCP3, OR51A7, TSEN54, TRIM56, RPL13A, E2F4, GAS1, DCUN1D3,
USP31, STAB2, MTDH, CDC42BPB, CPLX1, MLXIPL, B4GALNT3, ZYX, STAT1, ANKRD33, ILRUN, CDC50A, COMMD9, ADAMTS3, PGP, MYO1G, NXF1, CCT8L2, HS1BP3, CLN8, SPIN4, ARPC1B, MYO1A, DNMT3A, SLC27A2,
KLF1, UPF3A, PRRX2, TMEM231, TSHZ1, METTL14, DTD1, SIPA1L2, FBRS, ANKRD61, RGS19, CNR2, PANX3, CERS3, PIKFYVE, VSX2, ADAM32, HDGF, ZBTB40, CEP164, EFNA3, SLC9A8, AGPS, TCEANC2, TAS2R1,
PTRHD1, ADGRF1, C5orf47, DOCK8, ATP23, FANCE, DRC3, MRPS12, GADD45GIP1, WEE2, LRRIQ4, TMEM43, MPZ, ACACB, BCAS2, QDPR, UBXN11, PPP2R5E, VRTN, EIF5B, GHRH, GPHN, TNNI3, CIB4, WNT4,
GABARAP, UGP2, USP5, A4GALT, TMEM267, TAF13, SAMD3, CMPK2, SIAH3, PIK3CG, DIP2B, ELAC2, TCF19, RUSF1, WNK1, NFAM1, TMED5, TRAF2, PPP2R1A, METTL15, LRP3, LHX4, PSMB9, PKNOX1, PSMC6,
EEF2, GPR155, PPHLN1, PRLHR, ASPG, DEPDC7, DUSP28, FAM170B, MGME1, MAP4K5, GHSR, HABP4, TRMT1L, FCAMR, SLC6A14, PAX4, LIPE, CYP2R1, SOX13, INO80D, TC2N, SPATA9, LRRC34, PRELID3A, UBLCP1,
DHX38, CER1, GPR22, FRMD5, CAMSAP3, PAPOLA, TBC1D2

Low expression (507):
NOX4, CHAC2, ANKRD23, RIC1, DDB2, NME7, STAT6, CTSC, PTPDC1, ZC3H10, CD53, NT5C2, CASQ2, MAST3, RCN3, RIN1, SULF2, EPB41L2, IL1RAP, WDR83, ZNF717, GPX8, SLC26A11, NAGPA, CCDC125,
RTL6, ALDH6A1, ECT2, MTARC1, SPATA2, TMEM245, INHA, TMEM164, DERL2, OR5J2, DGKZ, COCH, ACAD10, NADSYN1, SAMD5, LECT2, CYBB, UGT2A2, EXOSC10, API5, CCNJ, ARHGEF5, DNAJC4, SYBU, SACK1C,
NOL4L, COQ8A, LPL, EMSY, FLAD1, CILK1, ACAD8, UNC79, PPAT, LNX2, MAF1, EEF1G, CHD3, CREG1, JPH2, TDRD5, PTK2, SPMAP1, ATAD1, METTL8, NIPAL2, TMEM119, OR4D6, TYROBP, MIS12,
TRIM55, EDN2, TCEANC, SPATS2, EXT2, CNOT6L, SERPINA1, TNNT1, TBC1D32, MACROH2A1, RNASE1, RNF24, SLC39A1, LRRC38, TSPYL1, COMMD3, PDX1, PTBP1, SOX18, PMM2, MPPED2, RPL22, HACL2, SAXO5, KMT5B,
EFCAB5, CDK17, FCGR2B, MAPK4, KDM3A, PRR3, TBC1D20, MAU2, FOXH1, SELENOW, ABHD16B, GAMT, CYP7B1, ARIH2, PLPP5, INPP1, DCAF13, C10orf53, ARL13A, MEGF6, TSNAX, CPXM2, RSBN1, SLC16A13, TXNDC2,
SPCS1, CHRAC1, CDC23, DCTPP1, PRKRIP1, CBX7, PCDHGC3, FNDC8, EGFL7, BBS9, NDEL1, CLPS, ZBTB11, CDCA3, TEX38, ARHGEF6, FAM180A, PKM, RGS7BP, MESP1, REC114, OTUD4, SPEF1, AMT, KLF15,
ARID4A, TBC1D13, ZNF644, PCDHA7, AGXT, ECHDC2, ILK, SLC25A42, ELAPOR1, SLMAP, KLHL28, DHRS7B, ST14, MCFD2, ZNF397, ELMO2, LURAP1, LRP1, PSMG3, SETD3, PRSS33, IFT38, WFIKKN2, SULT1C2, APIP,
CEMIP, SNAI1, ESYT2, TRPT1, VPS52, SDHC, ZNF551, APH1B, OR52B2, CLDN19, LANCL3, MLYCD, NUCKS1, FAM234B, MMADHC, LOC101928761, H2BC17, DOLPP1, TTC23L, PPRC1, UBE2H, P4HA1, RMI1, GCA, KDM5B,
HPDL, WLS, OR10W1, FKBP1A, COMMD7, CLP1, MAK16, DGKA, GABRA1, PTPRN2, LACC1, ABCA13, ENOX1, FAM220A, EPCAM, LRPAP1, SETX, ITGBL1, CDH12, SPAM1, SCNN1A, TTC8, OR4B1, THBS2, SYDE2,
SYS1, SLC23A1, AMMECR1L, POMGNT1, ARFGAP3, ATP13A1, PDCD1, GNL2, FSHR, KATNAL1, HSD17B10, EIF2AK1, CTSA, MRPS17, RNF141, TRIM6, NDUFS4, ZNF250, VMAC, LYSMD4, RIPK2, SLC1A5, CD300E, HEPHL1, SP3,
MYCBPAP, ATF7IP, C5orf46, OXCT1, AGO3, TOGARAM2, LRRC3B, DNAI1, PARP12, GDPD4, ADIPOQ, LRWD1, ZFPM2, ATG13, MTMR10, ESAM, NHLH2, QSOX2, TRAM1, NPEPPS, RBPMS, GBP4, TMED7, R3HDM2, GRID2,
AGBL3, MFNG, TBL1XR1, SERPINB4, CDON, LACTB2, NUDC, KCTD11, SETDB1, ADNP2, LIPK, LOC100129520, VCF1, PEX7, KIF16B, DVL1, RPL11, EFNB1, PPP6R1, TCP11L2, ANO1, CASP7, NAB1, TRPA1, KCTD12,
RSPH14, CES3, APOLD1, SUCO, PLA2G2F, SH3KBP1, WDR26, LSR, SYNE2, POLB, DNAAF3, SMARCD1, ATP6V0D1, DR1, MYADML2, RNFT1, SMAD3, PCED1B, SFXN3, BCL7A, PCDHGB3, AGO2, MTFR1L, OSBPL11, FAM20B,
RAD9B, ZNF664, WHR1, UQCC2, TMBIM6, KCNJ9, TMEM82, CETN1, SLC30A1, ACKR5, CFB, SLC30A8, SLC38A10, TAFA3, ACADVL, PLPPR1, LTAP1, RNF135, APBA3, DDX41, CKAP5, GPRC5C, SLC16A2, TRIP11, MADD,
MFGE8, TMEM106B, MCRIP1, ZNF365, NLGN3, NECTIN2, SYTL4, DOCK4, LPO, ITGB8, TDP1, B3GAT1, UBP1, PANK1, RARG, CXCL12, RARS2, TOLLIP, SNX24, RLN1, CAMSAP2, MDM4, TM4SF20, RELL1, ACOX1,
ARAF, ITPRIPL2, PPP1R11, NPM3, ASGR2, PLAGL1, CDC42EP2, SETD4, MAN1A2, MRPS16, SFSWAP, AP3M2, SENP2, NUPR1, FAM110C, CABP5, LOXL3, CNOT10, FUCA1, PLCL2, PPP4R4, C7orf25, ZCCHC9, KRT5, ARAP2,
REL, FOXC1, SLC66A2, GRAP, SIKE1, TEX13A, ITPA, CCDC28A, FERMT2, PPIL4, EGFR, TMED9, C7, CALHM2, TUBGCP5, AGR3, PPFIBP1, SLC46A3, TJP2, SNRNP70, SRPX2, SLC25A23, HNRNPLL, A3GALT2, AHR,
ATN1, NIBAN2, CYC1, DEPDC1B, RPL31, APPL2, TNFSF4, ST6GAL2, GAPVD1, RAPH1, CENPO, CATSPERD, PSD2, CABIN1, FOXP4, SRSF6, PTPN6, MCMDC2, NR4A3, MND1, LOC102723903, ZNF334, DPY19L3, FEM1B, NCOA3,
CTSF, GIMAP6, MMRN1, TRIM17, VPS45, CDCA5, ANKRD42, KCNG2, OR6N1, PLTP, UHRF1, CDK5R2, C1QC, TAFA2, MBIP, ALAS1, HIPK1, DAZAP2, PCDHGA3, USP4, F3, CDPF1, ALDH3A2, DDX31, UBAP2,
RHBDL1, IFITM3, ZNF280D, ALG8, GJB4, FLCN, ZDHHC23, CCAR2, ZNF280B, WDR48, ATP6V1F, TM9SF3, HM13, SAPCD2, MXD4, ST18, EBI3, RRP7A, SAYSD1, TACC3, ZFAND6, IL20RB, AK7, ABHD13, ARHGEF26,
NOP2, GRIN2C, TGS1, KCNIP3, EIF3L, APOH, GPR50

Set: intermediate stratum of r9Lim
